MDK
Homo sapiens, miEAA, NPInter mature

microRNAs (42):
- hsa-miR-1229-3p
- hsa-miR-92a-2-5p
- hsa-miR-4322
- hsa-miR-4296
- hsa-miR-1272
- hsa-miR-4271
- hsa-miR-4328
- hsa-miR-625-3p
- hsa-miR-3150a-3p
- hsa-miR-219a-2-3p
- hsa-miR-223-3p
- hsa-miR-1207-3p
- hsa-miR-4253
- hsa-miR-206
- hsa-miR-326
- hsa-miR-185-3p
- hsa-miR-4286
- hsa-miR-2110
- hsa-miR-30b-3p
- hsa-miR-4314
- hsa-miR-762
- hsa-miR-450b-3p
- hsa-miR-491-3p
- hsa-miR-224-3p
- hsa-miR-190b-5p
- hsa-miR-1275
- hsa-miR-939-5p
- hsa-miR-760
- hsa-miR-940
- hsa-miR-637
- hsa-miR-576-3p
- hsa-miR-1244
- hsa-miR-3126-3p
- hsa-miR-4265
- hsa-miR-330-3p
- hsa-miR-3151-5p
- hsa-miR-136-3p
- hsa-miR-573
- hsa-miR-765
- hsa-miR-3148
- hsa-miR-608
- hsa-miR-190a-5p
